GO term: negative regulation of neuron apoptotic process
Species: Drosophila melanogaster
Database: Gene Ontology annotations
Description: Any process that stops, prevents, or reduces the frequency, rate or extent of cell death by apoptotic process in neurons.
Identifier: GO:0043524
Synonyms: down regulation of neuron apoptosis; down-regulation of neuron apoptosis; downregulation of neuron apoptosis; negative regulation of programmed cell death, neurons
Parent terms: is a negative regulation of apoptotic process; is a regulation of neuron apoptotic process
Regulates: negatively regulates neuron apoptotic process
Child terms with annotated genes: negative regulation of motor neuron apoptotic process (1)
Aspect: biological process
Evidence codes: IDA direct assay; IGI genetic interaction; IMP mutant phenotype

Genes annotated directly (21):
- Tip60 (Tat interactive protein 60kDa): involved in, IMP PMID:22848598
- RpL14 (Ribosomal protein L14): involved in, IMP PMID:16291791
- msk (moleskin): involved in, IMP PMID:16540506
- ebi (ebi): involved in, IMP PMID:22666340
- en (engrailed): involved in, IDA PMID:19762424
- Naam (Nicotinamide amidase): involved in, IDA PMID:18678867
- psidin (phagocyte signaling impaired): involved in, IGI with tsr PMID:23152593; IMP PMID:23152593
- MAGE (MAGE): involved in, IMP PMID:18479827
- spz5 (spatzle 5): involved in, IGI with NT1 PMID:19018662
- Pink1 (PTEN-induced putative kinase 1): involved in, IDA PMID:16818890
- futsch (futsch): involved in, IMP PMID:15772149
- Akt (Akt kinase): acts upstream of, IGI with grim PMID:24916379
- Lrrk (Leucine-rich repeat kinase): acts upstream of, IMP PMID:24916379
- RpS3 (Ribosomal protein S3): involved in, IMP PMID:16291791
- Naa20A (N(alpha)-acetyltransferase 20 A): involved in, IGI with psidin PMID:23152593
- NT1 (Neurotrophin 1): involved in, IDA PMID:19018662
- TBPH (TAR DNA-binding protein-43 homolog): involved in, IMP PMID:23333275
- spz (spatzle): involved in, IMP PMID:19018662
- Debcl (Death executioner Bcl-2): involved in, IMP PMID:16001086
- hpo (hippo): involved in, IMP PMID:16611691
- pix (pixie): involved in, IMP PMID:16291791

Further genes annotated to more specific terms (1):
- spag (spaghetti)
